Phenotype: abnormal mammary gland sensory innervation pattern
Species: Mus musculus
Database: Mouse Genome Informatics, Mammalian Phenotype annotations of single-gene genotypes
Description: any anomaly in the placement, morphology or number of sensory nerve fibers in the mammary gland
Identifier: MP:0014491
Synonyms: abnormal mammary gland sensory neuron projections
Parent terms: is a abnormal mammary gland morphology; is a abnormal sensory neuron innervation pattern

Genes whose perturbation gives this phenotype (3):
- Ntrk2 (neurotrophic tyrosine kinase, receptor, type 2): Ntrk2<tm1.1Tes>/Ntrk2<tm1.1Tes> PMID:23224557; Ntrk2<tm1Ddg>/Ntrk2<tm1Ddg> PMID:23224557; Ntrk2<tm2.1Ddg>/Ntrk2<tm2.1Ddg> PMID:23224557
- Bdnf (brain derived neurotrophic factor): Bdnf<tm1.1Krj>/Bdnf<tm1.1Krj> PMID:23224557
- Ar (androgen receptor): Ar<Tfm>/Y PMID:23224557
